Kinase: MEKK3/MAP3K3
Species: Homo sapiens
Database: PTMsigDB
Category: kinase substrate sites curated by PhosphoSitePlus

Substrates and sites (2):
- GLI1 (GLI family zinc finger 1): S201; S243; T1074; S1078; S968; S204
- RCAN1 (regulator of calcineurin 1): S163; S167
